Organism: Homo sapiens
Source: DISEASES (Jensen lab), knowledge channel; confidence from 1 to 5

Genes annotated directly (1):
- HSD17B4 (hydroxysteroid 17-beta dehydrogenase 4): confidence 5, MedlinePlus

Term: D-bifunctional protein deficiency
A peroxisomal disease characterized by, in severe cases, infantile-onset of hypotonia, seizures, and abnormal facial features with most dying before age 2 years that has material basis in homozygous or compound heterozygous mutation in the HSD17B4 gene on chromosome 5q2.
Identifier: DOID:0090031
Synonyms: 17-BETA-HYDROXYSTEROID DEHYDROGENASE IV DEFICIENCY; DBP deficiency; PBFE DEFICIENCY; peroxisomal bifunctional enzyme deficiency
Parent terms: is a 17-beta hydroxysteroid dehydrogenase 3 deficiency; is a peroxisomal disease
